uterine corpus endometrial carcinoma
Xenopus tropicalis, Alliance of Genome Resources disease annotations

A uterine corpus cancer that is derives from the inner lining of the uterus.

Identifier: DOID:0050939
Parent terms: is a endometrial carcinoma; is a uterine corpus cancer
Evidence codes: IEA electronic annotation

Associated genes (1):
- sf3b1 (splicing factor 3b subunit 1): implicated via orthology, IEA based on HSH155 (Sce)
